Organism: Gallus gallus
Source: Gene Ontology annotations
Aspect: cellular component
Evidence codes: IEA electronic annotation

Genes annotated directly: part of, IEA (4):
- CASP8 (caspase 8)
- CFLAR (CASP8 and FADD like apoptosis regulator)
- FADD (Fas associated via death domain)
- FAS (Fas cell surface death receptor)

Further genes annotated to more specific terms (1):
- CASP10 (caspase 10)

GO term: death-inducing signaling complex
A protein complex formed by the association of signaling proteins with a death receptor upon ligand binding. The complex includes procaspases and death domain-containing proteins in addition to the ligand-bound receptor, and may control the activation of caspases 8 and 10.
Identifier: GO:0031264
Synonyms: death receptor-induced signaling complex; death receptor-induced signalling complex; death-inducing signalling complex; DISC; DISC protein complex
Parent terms: is a plasma membrane protein complex
Child terms with annotated genes: CD95 death-inducing signaling complex (4)
